# T cell antigen processing and presentation (GO:0002457)

Organism: Homo sapiens
Source: miEAA, GO Annotations indirect mature

microRNAs (1):
hsa-miR-484
